Set: TG(18:2(9Z,12Z)/14:0/20:5(5Z,8Z,11Z,14Z,17Z))
Species: Homo sapiens
Database: Harmonizome dataset HMDB Metabolites of Enzymes
Link: http://www.hmdb.ca/metabolites/HMDB52407
Set type: metabolite
Association: protein-metabolite associations by manual literature curation
Measurement: association by literature curation

Genes (34):
- APOA4 (apolipoprotein A4)
- MGLL (monoglyceride lipase)
- CD36 (CD36 molecule (CD36 blood group))
- P4HB (prolyl 4-hydroxylase subunit beta)
- PNLIPRP2 (pancreatic lipase related protein 2 (gene/pseudogene))
- LIPC (lipase C, hepatic type)
- CPT1A (carnitine palmitoyltransferase 1A)
- PNPLA3 (patatin like domain 3, 1-acylglycerol-3-phosphate O-acyltransferase)
- MOGAT3 (monoacylglycerol O-acyltransferase 3)
- DGAT1 (diacylglycerol O-acyltransferase 1)
- PLB1 (phospholipase B1)
- MTTP (microsomal triglyceride transfer protein)
- SLC27A1 (solute carrier family 27 member 1)
- CPT2 (carnitine palmitoyltransferase 2)
- LPL (lipoprotein lipase)
- APOB (apolipoprotein B)
- APOC3 (apolipoprotein C3)
- PNLIP (pancreatic lipase)
- CETP (cholesteryl ester transfer protein)
- APOE (apolipoprotein E)
- APOA1 (apolipoprotein A1)
- CES1 (carboxylesterase 1)
- PNLIPRP1 (pancreatic lipase related protein 1)
- PNPLA4 (patatin like domain 4, phospholipase and triacylglycerol lipase)
- APOA5 (apolipoprotein A5)
- CEL (carboxyl ester lipase)
- LIPE (lipase E, hormone sensitive type)
- CPT1B (carnitine palmitoyltransferase 1B)
- DGAT2 (diacylglycerol O-acyltransferase 2)
- MOGAT2 (monoacylglycerol O-acyltransferase 2)
- LIPG (lipase G, endothelial type)
- LIPA (lipase A, lysosomal acid type)
- LIPF (lipase F, gastric type)
- MOGAT1 (monoacylglycerol O-acyltransferase 1)
